# spondylocarpotarsal synostosis syndrome

Organism: Mus musculus
Source: Alliance of Genome Resources disease annotations
Evidence codes: IEA electronic annotation; TAS traceable author statement

A bone development disease that is characterized by postnatal progressive vertebral fusions frequently manifesting as block vertebrae, contributing to an undersized trunk and a disproportionate short stature, scoliosis, lordosis, carpal and tarsal synostosis, with club feet and a mild facial dysmorphism, and that has material basis in autosomal recessive inheritance of homozygous or compound heterozygous mutation in the filamin B (FLNB) gene on chromosome 3p14.3.

Associated genes (3):
- Flnb (filamin, beta): implicated via orthology, IEA based on FLNB (Hsa) | implicated, TAS (Flnb<Gt(XD076)Byg>) PMID:17606870; TAS (Flnb<Gt(RRF239)Byg>) PMID:17635842
- Myh6 (myosin, heavy polypeptide 6, cardiac muscle, alpha): implicated via orthology, IEA based on smyhc1 (Dre)
- Myh7 (myosin, heavy polypeptide 7, cardiac muscle, beta): implicated via orthology, IEA based on smyhc1 (Dre)

Identifier: DOID:0090116
Synonyms: congenital scoliosis with unilateral unsegmented bar; congenital synspondylism; SCT; SCT syndrome; spondylocarpotarsal syndrome; spondylocarpotarsal synostosis
Parent terms: is a autosomal recessive disease; is a scoliosis; is a synostosis; is a syndrome; is a Multiple Abnormalities
